Set: PMC12804025-mmc2.xlsx-LPS-Unnamed_1_IRF6
Species: Homo sapiens
Database: Harmonizome dataset Rummagene Transcription Factor Associations 2026
Study: PMC12804025
Set type: transcription factor
Association: gene-transcription factor associations from automated text-mining of biomedical literature
Measurement: association by text-mining

Genes (709):
A1BG A2M ABCB6 ABCD3 ABI1 ABR ABRACL ACAT1 ACBD3 ACO1 ACO2 ACOT9 ADAM8 ADGRG3 ADK ADPRS ADSL AFM AGFG1 AGT AHSG AIFM1 AIP AKR1A1 AKR1E2
AKR7A2 ALB ALOX5 AMBP ANKRD22 ANP32B ANP32E ANXA2 AP1M1 AP2S1 AP3M1 APBA1 APCS APOA1 APOA2 APOA4 APOB APOC2 APOC3 APOD APOE APOH APP APRT ARGLU1
ARHGAP25 ARHGAP27 ARHGDIA ARL6IP5 ARL8B ARPC3 ATIC ATOX1 ATP11B ATP1A1 ATP5F1C ATP5MF ATP6V1E1 AZGP1 B2M B4GALT1 BACC1 BANF1 BASP1 BCL2L13 BLMH BMX BPI BRK1 BST1
BTAF1 BTD BZW2 C1S C3 C4A C4BPA C4B_2 C5 C5AR1 C7 C8G C9 CA4 CAB39 CAB39L CACNA1G CAMP CARD16 CARD6 CARHSP1 CC2D1A CCDC38 CCDC6 CCS
CD200R1 CD47 CD48 CD55 CD5L CD93 CDA CDC50A CDK5 CEACAM1 CEACAM4 CELF2 CEP290 CFAP69 CFB CFH CFL1 CFP CHI3L1 CHMP1B CHMP4A CHMP4B CHMP5 CHMP6 CHORDC1
CHP1 CIB1 CISD2 CLC CLEC12A CLEC4D CLEC4E CLIP1 CLU CNBP CNN2 CNOT3 CNP CNPY3 COLGALT1 COMMD6 COPE COPS6 COPS7B COPZ1 COTL1 CP CPNE2 CPQ CPT1A
CPT2 CR1 CRKL CROT CTSA CTSB CTSG CXCL8 CYB5R1 CYB5R3 CYBA DAXX DAZAP1 DBI DDAH2 DDI1 DDT DDX1 DDX10 DDX39B DDX6 DEFA3 DEFA4 DERA DESI2
DHX15 DKC1 DNAAF1 DNAJA1 DNAJB11 DNAJC5 DOK3 DPYSL2 DSTN DUSP3 DYNLL2 ECI1 EFTUD2 EHD1 EHD4 EIF2AK2 EIF2S2 EIF3F EIF3J EIF4B EIF4G2 EIF4H EIF5A ELANE ELAVL1
EMC1 EML1 EPHX1 EPS15L1 EPX ERAP1 ERH ERLIN1 ERP29 ESYT2 EVI2B EWSR1 EXOC4 F2 FAM107B FARSB FCER1G FCGR3A FCN1 FEN1 FGA FGB FGG FGL2 FHL3
FKBP15 FKBP2 FKBP3 FLG2 FLOT2 FN1 FRYL FTH1 FTL FUCA1 FYB1 G3BP1 GABBR1 GALK1 GALM GALNS GC GCA GCLM GDI1 GDI2 GJA8 GLA GLIPR2 GLRX
GNAI3 GNB4 GNG2 GNG5 GNPDA1 GOLGA7 GON7 GOT2 GP9 GPI GPS1 GRK6 GRN GSR GSTM1 GTPBP1 GUSB GYG1 H1-0 H1-10 H1-3 H1-4 H1-5 H2AC21 H2AX
H2BC12L H2BC3 H2BC5 H3-3B H3-7 H4C16 HACD3 HADH HBA2 HBB HBD HCLS1 HDHD2 HGS HINT1 HLA-E HMGA1 HMGB1 HMGN1 HMGN2 HMGN4 HNRNPC HNRNPDL HNRNPUL1 HP
HP1BP3 HPCAL1 HPRT1 HPX HRG HRNR HSD17B12 HYDIN IAH1 IFI44 IGF2R IGSF6 IKBKB IMPDH1 INTS5 IPO5 IRAG2 IRAK3 IRGQ ISG15 ISG20 ISOC1 ITGA2B ITGAL ITGAM
ITGB3 ITIH1 ITIH2 ITIH4 ITPRIP IYD JCHAIN JUP KDM4A KHDRBS1 KIAA2013 KIF2A KNG1 KRT1 KRT10 KRT2 LAMA3 LANCL1 LARS1 LASP1 LBP LBR LCN2 LCP1 LGALS3
LILRA3 LMNB2 LOC390937 LPA LPCAT3 LPGAT1 LRG1 LRRC25 LRRC40 LRRK1 LRTM3 LSM2 LSP1 LST1 LTB4R LUC7L2 LXN LYZ LZIC MACROH2A1 MAGT1 MANBA MANF MAP2K2 MAP4
MAPKAPK3 MAPRE1 MARCKS MAT2A MAT2B MBOAT7 MCCC2 MCEMP1 MDH1 MDP1 MEGF9 MEMO1 MGAT1 MGLL MIEN1 MIF MME MMP8 MMP9 MMRN1 MOGS MOSPD2 MOXD1 MPDU1 MPG
MSL1 MSRA MT-ATP6 MYADM MYO9B NACA NAP1L1 NAP1L4 NCSTN NDRG1 NDUFA13 NDUFB1 NDUFS3 NDUFS8 NDUFV1 NEK7 NELFB NHLRC3 NIPSNAP3A NLRC4 NLRP13 NME1 NOP58 NPM1 NT5C3A
NUCB1 NUDT2 NUDT21 NUDT3 NUP93 OGA OLA1 OLFM4 OR4M2 ORM1 ORM2 OSBPL2 OSBPL8 OSCAR OSTC OTULIN OXR1 OXSR1 PABPN1 PAK1 PARVG PCYOX1 PDCD4 PDCD6 PDE6D
PF4 PFDN4 PGLYRP1 PGM1 PGM2 PGP PIK3AP1 PIK3CD PIP4P2 PITPNB PLAUR PLEK PLEKHF2 PLG PML PNP PON3 POTEI PPA1 PPBP PPFIA1 PPID PPIP5K2 PPP1CC PPP1R3D
PPP2R5A PPP4R1 PRDX5 PRG2 PRG3 PRIM2 PROS1 PRPF40A PRSS8 PRTN3 PSAP PSMA2 PSMB10 PSMB2 PSMB3 PSMB4 PSMB8 PSMB9 PSMC1 PSMC4 PSMD12 PSMD13 PSMD4 PSMD5 PSMD6
PSMD7 PSMD8 PSME2 PSMF1 PTBP2 PTMA PTPN18 PTRHD1 PTX3 PUS1 PXN PYCARD QDPR QKI QPCT QSOX1 RAB13 RAB37 RAB3D RAB6A RABIF RABL6 RAC1 RAD23A RAD50
RALY RARS1 RASSF2 RBM14 RBM8A RBP4 RECQL RETN RHOT1 RIGI RIPOR2 RLF RNASE2 RNASEL RNASET2 RNF213 RPA1 RPA3 RPL15 RPL22 RPL23A RPL24 RPL29 RPL4 RPL6
RPL7 RPLP0 RPLP2 RPP38 RPS10 RPS13 RPS15A RPS16 RPS19 RPS2 RPS20 RPS21 RPS23 RPS25 RPS27A RPS4X RRAGC RRBP1 RTCB RTN3 RTN4 RTRAF S100A12 S100A4 SAG
SAMD9L SASH3 SCFD1 SEC11A SEC22B SEC24B SEC31A SELENOF SELL SERBP1 SERPINA1 SERPINA3 SERPINB1 SERPINB6 SERPINB8 SERPINC1 SERPIND1 SERPING1 SF3A1 SF3B4 SF3B5 SGK3 SLC16A3 SLC25A11 SLC25A20
SLC25A6 SLC35A4 SLC4A1 SMU1 SNCA SNRPD1 SNRPD2 SNX12 SNX18 SNX2 SNX4 SP110 SPAG9 SPCS3 SPN SPPL2A SRI SRP68 SRSF1 SRSF5 SRSF6 SSBP1 SSC5D STAMBP STAT6
STBD1 STK38 STT3A SUB1 SUMF2 SUMO1 SURF4 SYNE2 SYPL1 SYTL1 TAGLN2 TAOK3 TAPBP TASOR2 TBC1D1 TBC1D22A TBC1D2B TBXAS1 TCN1 TF TGFBR2 THBS1 THYN1 TIMP2 TIPE2
TKTL2 TLR2 TM9SF2 TMA7 TMED10 TMED9 TMEM205 TMSB10 TMSB4X TNFRSF10C TNFRSF1B TOP2B TOR4A TP53I3 TPD52L2 TPM1 TPM4 TPP1 TPRKB TRAPPC3 TRIP12 TSG101 TSPAN14 TSPO TSTD1
TTR TUBA1A TUBB3 TXNDC17 TXNDC5 UBAP2L UBE2L6 UBE2V2 UBR4 UBXN1 UCHL3 UFM1 UGT3A1 UROD USP14 USP7 USP8 VAMP3 VAT1 VDAC3 VKORC1 VNN1 VPS11 VPS26A VPS29
VSTM2A VTN WAS WASHC4 WDFY1 WWC2 XRCC5 ZC3HAV1 ZMPSTE24
